CBFB (core-binding factor subunit beta)
Homo sapiens, TFLink, small-scale evidence

Targets (4):
- GATA1 (GATA binding protein 1): inferred by curator [TRRUST]; PMID 29087512, 8683991
- RUNX1 (RUNX family transcription factor 1): chromatin immunoprecipitation assay, inferred by curator [GTRD, TRRUST]; PMID 24648201, 29087512, 27924024
- RUNX2 (RUNX family transcription factor 2): inferred by curator [TRRUST]; PMID 24648201, 29087512
- RUNX3 (RUNX family transcription factor 3): chromatin immunoprecipitation assay, inferred by curator [ReMap, TRRUST]; PMID 24648201, 29087512, 29126285
